Organism: Mus musculus
Source: Alliance of Genome Resources curated wild-type expression
Aspect: anatomical structure

Genes expressed here (7):
- Mmrn1 (multimerin 1): (TS17, RNA in situ)
- Tgfb1i1 (transforming growth factor beta 1 induced transcript 1): (TS17, RNA in situ)
- Actc1 (actin, alpha, cardiac muscle 1): (TS17, RNA in situ)
- Kdr (kinase insert domain protein receptor): (TS18, knock-in reporter) PMID:20848132
- Gpr183 (G protein-coupled receptor 183): (TS17, RNA in situ)
- Mbtps1 (membrane-bound transcription factor peptidase, site 1): (TS17, RNA in situ)
- Csrp1 (cysteine and glycine-rich protein 1): (TS17, RNA in situ)

Structure: developing vasculature of genitourinary system
Identifier: EMAPA:31578
Parent terms: part of genitourinary system
